EEF1AKMT2
Homo sapiens, miEAA, miRTarBase mature

microRNAs (10):
- hsa-miR-3121-5p
- hsa-miR-412-3p
- hsa-miR-450b-5p
- hsa-miR-4668-5p
- hsa-miR-484
- hsa-miR-518a-5p
- hsa-miR-527
- hsa-miR-548aw
- hsa-miR-6754-3p
- hsa-miR-6782-3p
